Gene set: negative regulation of kinase activity
Species: Homo sapiens
Database: Harmonizome dataset GO Biological Process Annotations 2023
Description: Any process that stops, prevents, or reduces the frequency, rate or extent of kinase activity, the catalysis of the transfer of a phosphate group, usually from ATP, to a substrate molecule. (Gene Ontology, GO_0033673)
Link: http://amigo.geneontology.org/amigo/term/GO_0033673
Set type: biological process
Association: gene-biological process associations from curated gene annotations
Measurement: association by literature curation

Genes (63):
- AKT1 (AKT serine/threonine kinase 1)
- AKT1S1 (AKT1 substrate 1)
- CAMK2N1 (calcium/calmodulin dependent protein kinase II inhibitor 1)
- CAMK2N2 (calcium/calmodulin dependent protein kinase II inhibitor 2)
- CAV3 (caveolin 3)
- CDKN1B (cyclin dependent kinase inhibitor 1B)
- CDKN1C (cyclin dependent kinase inhibitor 1C)
- CEACAM1 (CEA cell adhesion molecule 1)
- CEP43 (centrosomal protein 43)
- CEP85 (centrosomal protein 85)
- CHP1 (calcineurin like EF-hand protein 1)
- DBNDD1 (dysbindin domain containing 1)
- DBNDD2 (dysbindin domain containing 2)
- DEPTOR (DEP domain containing MTOR interacting protein)
- DTNBP1 (dystrobrevin binding protein 1)
- DUSP19 (dual specificity phosphatase 19)
- DVL1 (dishevelled segment polarity protein 1)
- EPHA1 (EPH receptor A1)
- EPHB2 (EPH receptor B2)
- GNAQ (G protein subunit alpha q)
- GSKIP (GSK3B interacting protein)
- GSTP1 (glutathione S-transferase pi 1)
- HNRNPU (heterogeneous nuclear ribonucleoprotein U)
- HSPB1 (heat shock protein family B (small) member 1)
- INPP5K (inositol polyphosphate-5-phosphatase K)
- IRS2 (insulin receptor substrate 2)
- ITGB1BP1 (integrin subunit beta 1 binding protein 1)
- LRP6 (LDL receptor related protein 6)
- MAPT (microtubule associated protein tau)
- MYCNOS (MYCN opposite strand)
- NF1 (neurofibromin 1)
- NPRL2 (NPR2 like, GATOR1 complex subunit)
- PAK2 (p21 (RAC1) activated kinase 2)
- PARK7 (Parkinsonism associated deglycase)
- PDPK1 (3-phosphoinositide dependent protein kinase 1)
- PPIA (peptidylprolyl isomerase A)
- PPM1E (protein phosphatase, Mg2+/Mn2+ dependent 1E)
- PPM1F (protein phosphatase, Mg2+/Mn2+ dependent 1F)
- PPP2R5A (protein phosphatase 2 regulatory subunit B'alpha)
- PRDX3 (peroxiredoxin 3)
- PRKAG2 (protein kinase AMP-activated non-catalytic subunit gamma 2)
- PRKRIP1 (PRKR interacting protein 1)
- PTPRC (protein tyrosine phosphatase receptor type C)
- PYDC1 (pyrin domain containing 1)
- QARS1 (glutaminyl-tRNA synthetase 1)
- RB1 (RB transcriptional corepressor 1)
- RTRAF (RNA transcription, translation and transport factor)
- SFN (stratifin)
- SMCR8 (SMCR8-C9orf72 complex subunit)
- SNCA (synuclein alpha)
- SPRED1 (sprouty related EVH1 domain containing 1)
- TAF7 (TATA-box binding protein associated factor 7)
- TARBP2 (TARBP2 subunit of RISC loading complex)
- THY1 (Thy-1 cell surface antigen)
- TRIB1 (tribbles pseudokinase 1)
- TRIB2 (tribbles pseudokinase 2)
- TRIB3 (tribbles pseudokinase 3)
- TRIM27 (tripartite motif containing 27)
- TSC2 (TSC complex subunit 2)
- UBASH3B (ubiquitin associated and SH3 domain containing B)
- WARS1 (tryptophanyl-tRNA synthetase 1)
- WWTR1 (WW domain containing transcription regulator 1)
- YWHAG (tyrosine 3-monooxygenase/tryptophan 5-monooxygenase activation protein gamma)
